# synaptic vesicle priming (GO:0016082)

Organism: Mus musculus
Source: miEAA, GO Annotations indirect mature

microRNAs (42):
- mmu-let-7b-5p
- mmu-miR-129-5p
- mmu-miR-141-3p
- mmu-miR-149-5p
- mmu-miR-15a-5p
- mmu-miR-19a-3p
- mmu-miR-19b-3p
- mmu-miR-200a-3p
- mmu-miR-21a-3p
- mmu-miR-24-3p
- mmu-miR-26a-5p
- mmu-miR-297a-5p
- mmu-miR-297b-5p
- mmu-miR-297c-5p
- mmu-miR-301b-3p
- mmu-miR-329-3p
- mmu-miR-340-5p
- mmu-miR-344d-3p
- mmu-miR-344e-3p
- mmu-miR-3473c
- mmu-miR-34b-5p
- mmu-miR-362-3p
- mmu-miR-362-5p
- mmu-miR-410-3p
- mmu-miR-425-5p
- mmu-miR-466d-5p
- mmu-miR-466f-3p
- mmu-miR-466i-3p
- mmu-miR-466i-5p
- mmu-miR-466k
- mmu-miR-466l-5p
- mmu-miR-466m-3p
- mmu-miR-466n-5p
- mmu-miR-466o-3p
- mmu-miR-5101
- mmu-miR-541-5p
- mmu-miR-543-3p
- mmu-miR-758-3p
- mmu-miR-7a-1-3p
- mmu-miR-7a-2-3p
- mmu-miR-7b-5p
- mmu-miR-9-5p
